Gene set: PMC3102637-1471-2105-12-99-S2.XLSX-11 Sigpathways In AA P 0 001-Unnamed 30 TEAD1
Species: Homo sapiens
Database: Enrichr library Rummagene transcription factors
Study: PMC3102637
Set type: gene sets mined from supplementary tables of open-access papers
Resource: https://rummagene.com/

Genes (11):
POC1B-GALNT4, EPHA2, PPP1R12A, ITGA7, AGTR1, PLA2G2D, CTNNB1, GALNT4, GRIN3A, KCNJ1, PLA2G2E
